Postsubiculum, layer 1
Mus musculus (genes given as human orthologs), Harmonizome dataset Allen Brain Atlas Adult Mouse Brain Tissue Gene Expression Profiles

Set type: tissue
Association: gene-tissue associations by differential expression of gene across tissues
Measurement: gene expression by in situ hybridization

High expression (749):
GDF15, PRSS38, H2BC18, ENAM, XRCC3, ZNF569, RUMY1, H1-6, ATP12A, PNMT, KCND1, POLE, IL38, CDK2, MYBL1, VEZF1, FDX1, ALG14, C2CD4C, UPF3B, KRT36, SLC14A2, SLC22A6, PIK3R5, FABP6,
GALE, FCER2, BTLA, HAUS7, RNF212, SLC15A1, GYS2, PLPP7, TMEM221, STC2, OSER1, FAT4, PDE3B, RNF216, STON1, RBM18, LGALS4, FBXL7, RBM48, CPA4, PAOX, TNRC6B, LRRC19, ATF7, WDR11,
SIX5, TSLIG3A, TRIQK, SLC26A9, RAG1, ABRAXAS1, CEP57L1, DLX4, POU4F2, TSPO2, TNFRSF14, MYLIP, RNF111, ARHGAP29, AMHR2, TOX, LCN2, HSD17B6, EIF2B1, MS4A3, PCDHA9, THBD, TNFRSF13C, CENPB, MARVELD1,
TRMT9B, HGD, ABCC4, PFAS, RDM1, OR1B1, PTPRE, ATAD2, DKK3, GPR162, NXPE2, OR9A2, SERPINB12, DOK5, MAGEB18, MSR1, NUP160, RNF207, TGS1, AEBP1, HPSE, ALX1, TEKT5, ASTL, CD93,
TMEM240, CDH7, SLC22A8, PPP1R12A, IFITM3, KAT2B, EDN1, MAPK10, SEPHS1, TMEM82, FGR, C9orf43, FANCB, CTSW, ANKRD27, ZPLD1, PRKCE, CSF2RA, SLC6A12, KRT40, PAWR, ZBTB16, DUSP13B, FBN2, DUT,
BCLAF3, ADAMTSL1, F8, PNLIP, GUCY2F, TASL, ABCA12, RXRG, VSIG4, TMEM267, AIRIM, TNFSF15, DNAI1, AKAP3, TYK2, KIF22, KIF15, GLIS1, TMOD4, S100A6, HPX, TGM4, CCL24, EFTUD2, MYL2,
ZNF496, MADD, SSTR5, LRIG3, ADAM29, RAD51D, ARSK, LRG1, ITGB7, OR3A3, CCIN, HLF, PPP1R35, PKHD1L1, MALSU1, TMEM238, NR1H3, CYP2F1, SLC16A12, PIN4, ASIC3, NRXN1, HP, SEPTIN12, ROBO3,
COMMD2, RBL1, MRNIP, GPR146, EFEMP1, ANPEP, C1QB, SLC39A8, DYDC1, PRKAG3, CPXM2, KRT39, IL17D, PPARA, IL18R1, ANKK1, FBXL5, CCDC25, TMEM44, NR0B2, SHB, LTBP4, YOD1, DENND2B, KIAA0825,
KRT79, CARD11, STRA8, TRMT44, SLC39A11, ITM2A, ARFIP1, DISP3, OR13D1, LAMC1, SIX6, ZNF558, FREM2, SPMIP8, SCO1, CPB2, NMI, RPL37, BST1, LYG1, NEIL1, POLR2C, CCND3, PCDHA7, LILRA5,
UBA1, SEMA4B, NPM3, ZBTB11, ACVRL1, CREB5, PPP1R14D, PARP12, PAPLN, MGRN1, LYZ, KANSL1, MRPL11, PTBP1, DMRT2, ANKRD53, C1S, VSIG2, CD38, CHST9, LIPN, NEUROD6, LIPG, SEPTIN6, TMEM236,
ABCB6, EIF2AK4, WNT5B, SCAF11, ALX3, FCGRT, IL21, CIITA, ZNF471, ATF1, ZMIZ2, CALHM5, CDCA5, ARFIP2, ANKRD9, MOCS3, GPSM3, NOTCH3, POLR1H, MED9, FGFBP1, NHERF4, SLC25A45, PKD2, ARPC5L,
DENND5B, C1GALT1C1, S100G, KLHL27, CYTH4, PDLIM1, FHIP1A, SYT1, AAMDC, NUP35, CAVIN1, AK2, FHIT, SLC8B1, TBCCD1, PHAF1, STX1B, COL23A1, SUN5, CEMIP, IL2RA, CDCA3, SVOPL, PLK4, BNC1,
MFAP5, DIAPH3, EFCAB6, LY6G5C, DLL4, SLAMF6, AGBL3, TMEM45B, PILRB, SLC22A2, SAP18, ZFP64, MRGPRX1, FBLN1, OSR1, SEMA4C, BPIFB4, CXorf66, NOP53, NRM, GNRHR, OMP, RHBDL2, LOC100132146, ARFGEF1,
ANKRD42, TMEM95, CCNYL1, GDAP1L1, FEZ1, CYBA, RIC1, CDH1, SOX17, RAN, C8orf74, ZNRF4, SMOC1, TAAR9, HCAR1, CDH19, E2F1, FBXO47, SLC30A8, CWF19L2, TATDN2, SLC35A1, P2RY1, SNRNP25, SENP7,
RAPSN, RPP25, AP3B2, OR8H1, OR1J1, EDEM2, IQCF5, SLC17A4, CA3, CYB561, LITAF, SYTL2, RIPPLY2, ASAP1, TWNK, FCER1G, COL13A1, FPR2, BEST1, IL7R, EGFR, DCAF6, CPED1, PHF10, ZFAND1,
FN1, FITM1, IL20RB, ANTXRL, MMP14, TRIB2, ERF, MYNN, ZNF638, ZNF239, ATP7B, LRRC39, USP53, PHLDB2, FAM180A, SYPL2, COL12A1, SERPINA12, SP6, CTRB2, POP4, TBCE, AFAP1, SAA2-SAA4, IREB2,
CRNKL1, MAD2L1BP, OR5AR1, RYR2, MYH4, BEND7, HGF, CECR2, TBC1D24, P2RX1, ANKH, RLN3, GPR33, PLAT, ANGPT4, SLC30A1, C1orf53, INA, C2CD4A, CSPG5, ORC1, PLD4, OR56A4, IER5L, LOC100129520,
HNF4G, MAPK1, RARG, FNDC4, DOCK5, GMNC, THOC1, AHRR, SBF1, C19orf18, LMO4, PISD, NAT8, UBD, PTPDC1, KANSL1L, ACTA2, SINHCAF, NEU3, PGM2, CERCAM, ITGA5, TSACC, RIPOR3, ITIH2,
RASAL3, MYF5, PLCL2, ZNF335, PKMYT1, POLE2, GPR161, TNFRSF19, COL5A2, IGSF9B, MMP2, USP51, CDC25B, LLPH, CBR3, GLP2R, ZC3H6, SCN2A, CASP4, NEK3, NOB1, PIAS2, MRC1, LPP, USP4,
MAP7D3, CISD3, NSL1, LONRF3, MAFB, IL25, JMY, GATA3, CDC25C, FLI1, C6orf120, UBE2E1, IGFBP4, ISLR, SLC25A20, TMPRSS11A, FOXD1, MIB2, ADAMTS9, KBTBD11, CALR, CCNA1, GARIN5B, TES, BDH2,
CD34, TASOR, CDH12, CSN3, CNBP, LRRC8E, SEC31A, MNT, GLI3, TBC1D16, KRTAP15-1, PRG2, CD28, AKT3, SI, CDC14B, PTF1A, TNFSF4, GCAT, CTDSPL2, AQR, ALKBH4, SLX9, SLC6A13, KIF2A,
C2CD3, SYCP1, METTL6, KRTAP13-2, DNM1L, KLHL10, LAMC2, CLDND2, RHBG, NIBAN2, SLC1A2, ERBIN, PLCZ1, SPATA2, ADD1, AP1S3, PLAG1, RSF1, ACSF3, MAN2A1, MEIS3, MAP3K6, CUX2, SHLD2, GK5,
C1QA, IGFBP6, NDEL1, FMOD, C1orf52, TRPA1, ARL6IP5, GRXCR1, TNFRSF18, MTG2, MYOC, DENND4C, SPATA3, ZSCAN10, TOGARAM1, OR51D1, MAN1C1, GADD45B, ARHGAP31, IRF1, MS4A8, LRRC14B, RPL7, GJB2, TRPV2,
CFL1, DNMT3L, YPEL3, PCDHA1, EQTN, SPP2, LRRC25, PCDHB11, VSIG1, MACC1, GLT8D2, NEDD9, B9D1, ZC4H2, GPR160, SUPT5H, ID1, OR10S1, UBE2W, IDH3A, ITGB3BP, TOMM40L, KRT31, NR6A1, CDC42EP3,
NR0B1, GATD1, GAL3ST3, IL12RB2, LCN9, H2AC4, PSMC3, ZPBP, WNT10A, KLF5, KRT77, HTR5A, COL1A1, AIFM1, USHBP1, CCNO, PDAP1, PROS1, UACA, MROH9, COPS8, RNASE13, KLRG2, CARF, STAB1,
TOR1B, ABCA13, PIGC, TCEAL6, PHC1, GMPPA, ID3, GGA2, MUC6, TLE4, ST3GAL1, ADORA2B, LCT, MESP1, NT5C2, XIRP1, SPAG8, HOXB4, SLAMF1, RPGRIP1, AK1, ANTXR1, NR3C2, NT5C3B, COL24A1,
PTPN21, OR51A7, SRP68, POP7, TCAP, RELL1, SLC7A11, CAPN13, TMEM247, TMEM59L, ELMOD2, NKAIN3, MANSC1, CIDEA, TESMIN, KRT15, SWSAP1, CAV3, UNC45B, RSAD2, H2AC25, NUBPL, PKNOX2, RNF24, KHDRBS3,
LOC100505478, IKZF5, KIT, LCP2, NLRP12, IL36B, CCL4, CBX1, SART1, FKBP10, DSG1, SLCO1A2, TMC1, MANSC4, SLC11A1, PARP14, ALDOB, WFIKKN2, TBC1D22B, VTI1A, WDR27, COMMD8, FOXS1, ADAD1, MAGEA10,
TAOK1, CCNT2, TNFRSF11A, ZFP37, ACSM2A, CEP192, C2, KLKB1, ANTXR2, SLC26A1, TRIM47, NFKBIL1, PLA2G4E, ARHGAP28, PALLD, PSAP, KRT6B, SLC24A1, NID1, GHRHR, OPN1SW, KNG1, IQUB, RANBP9, MAD2L1,
CLEC14A, SPHK2, PCDHB2, NT5C1B, H2BC4, SHOC1, HOXD13, PLA2G1B, UBL7, CLBA1, S100A1, LAMA4, KLRD1, SNX18, RAI14, TBX22, SCN1B, PARP3, HIGD1C, ADAM12, OR4D5, OTUD6B, NPAS4, PCDHB12

Low expression (752):
QTGAL, HAUS4, CDH4, MREG, FUT4, USP8, DNAJB7, RALA, SIGLEC9, UBE2G2, SPRYD4, GKAP1, SRBD1, PLA2G4F, KCNG2, SPATA7, RADIL, ASCC2, TMCC2, PDK4, PLG, TPP2, SLC38A7, DPH7, TRIM24,
SYNC, GTF3C5, PRRC2C, DACH2, BACE2, USP16, ZC2HC1C, TOP3B, RPP21, EVX1, ELF2, METTL15, CMC2, MMP7, TMTC1, SLC17A2, SPRTN, LYPLAL1, E4F1, NDUFAF1, CHST4, EMCN, DHRS13, THNSL2, APBB2,
CNGA2, KATNBL1, APOL6, TRAF7, IQCH, SPN, LENEP, AP1AR, LMCD1, FHAD1, ADCY4, RTL5, ADAMTS5, HOXB13, TMEM260, C2orf68, ABCC6, EPB42, LRRC14, ITGB1BP1, HAUS2, FASTKD4, LSM10, LRRC61, RPP30,
ENOX2, MSX2, HPCAL1, IGF1, ACVR1C, AGFG2, ERICH3, ZNF503, ATG14, GRHL2, TCF15, CXCL10, ZKSCAN8, ORAI1, EPPK1, MIA2, ADAMTSL2, ATP6AP1, SPRR1A, MSH2, RIOX2, PPP1R3F, CEP89, EIF3F, HLCS,
PCYT1B, C4orf33, CASK, GATAD1, ME2, GALNT2, NANOG, NUDT7, LOXL3, CD5L, NOBOX, PYCR2, AP4M1, MLF1, SYT4, AKR1B10, TAS2R16, BBS7, SPRY1, SLC22A24, AKAP8, STX17, COX4I2, GASK1A, MARCO,
FABP5, TLX2, TADA2B, INTS9, SHQ1, BIRC5, XRN1, NUP54, ZC3H8, HACD4, NKAIN4, UBE2T, VAV1, DDX10, NAA80, DPH6, NIPAL4, C10orf88, HAUS8, VPS11, SOX5, UFD1, GPR180, ZNF521, UTP18,
SNAPC5, WEE2, BRD10, DDX47, ADGRF1, EFL1, GAS2L1, EMILIN3, KRTCAP2, MRPS2, PIGF, HMGA1, ABCA7, GLMP, B3GAT3, RNF223, GPR45, MRPL9, SUV39H2, CYB561D2, LSM3, PID1, KDM5D, CEP55, SCRIB,
PDZD7, PIK3R4, NDRG4, MORF4L1, SOX11, CLEC1B, GIMAP4, METTL18, PKD2L2, TMEM186, ARRDC2, MTHFD1L, INSL5, CD300C, LSM2, GALNT1, TMEM120B, TMEM196, NCF4, NCAPG2, SMYD3, UNC119, KPNA2, MSH4, ODF2L,
DNAJA4, EARS2, TBC1D19, BORA, LYPD4, GHDC, FDXR, KCNJ13, FGF19, MED19, FGGY, LZIC, VSX2, KCTD21, ATG2A, HUWE1, SNRPB2, CASC3, STK10, ANKRD6, LRRN4CL, CRTAM, TUBB4A, POLR2B, HEBP2,
SPDL1, KLK7, MIF, NDUFA7, BPNT2, KERA, VIPR2, GTF2H2, ZNF217, ZNF652, ENDOU, RPSA, OR4M1, PRELID3B, MAPKAP1, SPG11, MCM4, SOX21, GPR107, DSC1, CDR2, NUDT1, NANOS2, HCRT, DMBT1,
WNT8B, CLK2, MORC3, GLO1, CCT4, VSIG8, MESD, SERAC1, DARS2, KTI12, GTF2IRD1, PIGB, FAM149B1, FAM76B, TMPO, MPEG1, XPC, TONSL, DKK4, CC2D1B, FAT1, TMED3, MAP6, LDHD, APH1A,
PRMT3, ETFDH, CABLES1, GARIN5A, DUSP28, NOXA1, BRI3, THAP2, ASB7, SEMA5B, AURKB, LMX1B, DMRT3, PHRF1, VPS4B, PALM2AKAP2, SFRP2, CAPZA1, GSX2, NMB, BCL2L13, ZAN, DNAJC16, CNTLN, RHOV,
GSTCD, CTDP1, MRFAP1, KNOP1, GLB1L2, SAXO4, ALPG, THBS3, YTHDC1, C2orf42, RNF135, DRC10, RPS6KA6, EBNA1BP2, TRAF1, ART3, ATG10, UGT2A2, BCL2, FOLR2, MRPL38, MEX3D, CCNE1, CISD2, RAB39B,
EFHC2, PPP1R13B, POLR3A, THEM5, SLC30A7, RRAGB, ONECUT2, GYS1, DERA, CENPH, NUDT21, ZFP3, NDC1, RIOK1, HYPK, PLK3, SKIC3, SMAD5, PHB1, ANAPC13, EIF3D, GCC2, CMPK1, NAT10, BBOX1,
DRAM1, ZNF3, ZXDC, HMGCLL1, PAK1IP1, ZBTB7C, CASP8AP2, LRCH1, EHMT1, EHHADH, NOP9, NPEPL1, TBC1D31, CDKL1, PLOD2, SLC5A12, CYTH2, KIF3A, MAP3K19, MAPRE3, AGPS, AVL9, MCUR1, DDX11, ALKBH8,
RRAD, RMDN2, HEY1, NAGK, TICRR, SLC5A11, PLA2G6, TVP23B, TSLIG3B, EDAR, FKBP11, WDR18, CFAP54, TRPM5, PDCD6, SPATA31G1, WNT3, PPCS, CETN3, MTBP, ELOF1, SP8, RHBDF2, ENO4, CD4,
APOC2, BRD7, ASPSCR1, LANCL3, DCT, DYDC2, PWP1, SYTL5, CDKN2D, NMUR1, MRPS33, TRMT11, PTRH2, CFAP97, C2CD2, WDR43, DDX3Y, METTL21A, ARMC6, MRPL50, ITGAE, BRAT1, IFT52, MYCBPAP, MRPL54,
UQCR10, ACTL6A, HMGXB3, HAT1, MCM9, MACIR, SMPD2, CAPN5, TYW3, RETREG1, EPHA3, IRF8, DAD1, SGSM3, MUSK, TAS2R38, FOXN2, SNX6, SKAP2, MAPKAPK3, HDAC2, SUPT3H, CNOT1, RFXANK, GYG1,
TCTA, BIRC2, MYH10, SCAMP3, GUCD1, MBIP, SHMT1, GPHN, ADM, UCN3, LMO7, MPHOSPH10, GREM2, STAT2, PNLIPRP2, PSEN2, MRPS25, ANKRD61, LGALS8, GOLGB1, SPAG6, EIF4ENIF1, FCHSD2, SERPINF2, NSUN5,
AP3S2, NME6, ALS2, FASTKD2, RNF34, CBLN4, SH2B2, LIM2, BLTP2, ERI2, BOLL, NANP, PRKDC, CEP126, ZBTB24, KLHL29, L2HGDH, NHS, RTRAF, MMS19, PRPF38B, TEAD4, NSUN4, ZBED3, ZDHHC4,
ACACB, MRGBP, NHLH2, ANKS3, ZNF518B, DLL1, LGR5, GRPEL2, SHLD1, ARHGAP44, MIGA1, TUBGCP6, MAPK8IP1, LRRC43, TBCD, SEMA4D, NFATC1, TAS1R3, REV3L, PRKRA, MRPS11, SLC15A4, ITGAM, EIF2S1, C16orf54,
RPL30, USP9X, DAXX, PRP4K, NME2, MEPCE, GNB3, EIF2B3, C1R, SPOUT1, PCDHB5, OSGEPL1, GTF3C6, DCTD, AGRN, RAB37, PPT2, MPHOSPH9, PCBD2, FOXB1, RASSF6, SMG5, POLDIP3, NFE2L2, ACTR3,
NEK9, F5, XPR1, DCAF10, GMPS, MRPL13, NRBP1, RNF121, USE1, EDA2R, LIN9, CFAP58, KCNA3, LRIT1, PHOX2A, KLHDC9, C19orf53, RCHY1, FAM81B, ST6GALNAC4, TMEM185A, RNF170, ERAL1, DCK, NDUFAF2,
TOMM40, MYH14, NKAIN2, MTNAP1, ZNF787, GBP5, ATAD2B, PARP16, TMEM79, SPEF1, CLDN6, SLC5A9, THEM4, RAB20, PGRMC2, CUL7, ZFP1, FOXI1, SC5D, TMEM101, ABT1, FCHSD1, TSPAN11, LTO1, TTC12,
PARN, MCM3, EXOG, KNSTRN, SLC25A22, TTPA, EML6, SMURF2, CDR2L, ARMCX3, FBXL4, HDAC6, RIMKLA, SPR, NCOA2, PALS1, ACOXL, MAPRE1, ATM, QRSL1, IFT22, CXCR4, CCT6B, SYCE1, LIN7A,
TBC1D2B, ACVR2B, PLAAT1, ZNF407, OOEP, ABRAXAS2, TAT, MRPL57, DDC, PPDPF, F7, DDX27, LTC4S, SNX8, PHKG2, ELAC2, MGARP, IL17RB, POLM, TIMM17A, RBBP6, PRAM1, RPS13, SMG8, FCF1,
USP35, EEA1, CLYBL, ZFAND2A, GINS3, GEMIN5, PTGS1, UBE2O, LIN28B, PICK1, MEP1A, MMP1, C1orf159, LSS, NAT1, GALNTL5, TMEM209, BIN3, PEMT, COL2A1, XK, CFAP43, IL5, GPRIN2, PLEKHM3,
SRMS, MPND, AEN, TFPI, MIER2, MPZL3, LETM2, FAM135A, UTS2R, HGFAC, PATL2, MAPK15, LIAS, THUMPD2, KRT14, RNF151, MMP15, KCP, CCDC66, AQP5, MFAP3L, MTX2, PIK3AP1, GTF2B, MSANTD3,
DDB2, PNPT1, SSPOP, LY6G6C, KLK14, RAD51B, ASPM, RECQL4, WDR55, BTK, PECR, RANBP17, BDKRB2, ZNF219, TBX2, LSM6, ADPRH, LRRC41, XIRP2, WNT4, THEMIS, TRMT1L, GATA5, DDX3X, DUSP11,
CLPTM1, MFN2, DMRTA1, PIDD1, TAS2R10, UFC1, KCNJ12, ZNF488, MRPL21, CAPRIN1, ZMPSTE24, CARD9, KRT5, EXOSC6, MGMT, PCBP3, TMEM128, SVBP, FMO3, WDCP, ADAMTS13, SMYD1, FANCI, ALK, VWA3A,
PITHD1, EIF2S3
